Gene list: Extra-nuclear estrogen signaling
Species: Homo sapiens
Database: Harmonizome dataset Reactome Pathways 2024
Link: https://reactome.org/PathwayBrowser/#/R-HSA-9009391
Set type: pathway
Association: protein-pathway associations from curated pathways
Measurement: association by literature curation

Genes (75):
PIK3R1, PIK3R2, PIK3R3, S1PR3, AKT1, SRC, GNG7, PTK2, KRAS, BTC, GNG4, IGF1R, MAPK1, GNGT1, GNG13, ELK1, TGFA, GNB3, GNG8, PRKCZ, UHMK1, GNG12, EGFR, GNAI1, GNB1,
PRMT1, STRN, HSBP1, GNAI2, ZDHHC21, XPO1, MMP7, GNB2, NOS3, CAV2, BCL2, HSP90AA1, PDPK1, NRAS, EREG, GNG5, FOS, HBEGF, FOXO3, GNB5, HRAS, CREB1, CCND1, SRF, GNAT3,
GNG3, MMP2, EPGN, MMP3, ZDHHC7, AREG, GNG11, ESR2, GNG2, CAV1, MAPK3, GNG10, CDKN1B, GNB4, MMP9, AKT3, GNGT2, PIK3CA, GNAI3, AKT2, ESR1, SHC1, CALM1, SPHK1, EGF
